microRNA set: positive regulation of T-helper 1 cell cytokine production (GO:2000556)
Species: Mus musculus
Database: miEAA, GO Annotations indirect mature

microRNAs (37):
mmu-miR-669k-3p mmu-miR-30d-5p mmu-miR-297c-5p mmu-miR-511-3p mmu-miR-466l-5p mmu-miR-669h-3p mmu-miR-466i-3p mmu-miR-466i-5p mmu-miR-384-5p mmu-miR-876-3p mmu-miR-29a-3p mmu-miR-135b-5p mmu-miR-1198-5p mmu-miR-297b-5p mmu-miR-466a-5p mmu-miR-466e-5p mmu-miR-1187 mmu-miR-5112 mmu-miR-29b-3p mmu-miR-466p-5p mmu-miR-466k mmu-miR-703 mmu-miR-297a-5p mmu-miR-362-3p mmu-miR-1188-5p
mmu-miR-30c-5p mmu-miR-324-3p mmu-miR-30b-5p mmu-miR-140-5p mmu-miR-122-5p mmu-miR-675-3p mmu-miR-129-5p mmu-miR-30a-5p mmu-miR-30e-5p mmu-miR-466d-5p mmu-miR-329-3p mmu-miR-205-5p
